# Klippel Feil syndrome

Organism: Homo sapiens
Source: Enrichr library Rare Diseases AutoRIF Gene Lists
Set type: genes associated with a disease
Resource: https://amp.pharm.mssm.edu/geneshot/

Genes (67):
- ACAN (aggrecan)
- ADA (adenosine deaminase)
- AFP (alpha fetoprotein)
- ANG (angiogenin)
- ASL (argininosuccinate lyase)
- BMP2 (bone morphogenetic protein 2)
- BMP7 (bone morphogenetic protein 7)
- BORA (BORA aurora kinase A activator)
- C2 (complement C2)
- C3 (complement C3)
- C5 (complement C5)
- C6 (complement C6)
- C7 (complement C7)
- CBS (cystathionine beta-synthase)
- CHAT (choline O-acetyltransferase)
- CHN1 (chimerin 1)
- COMT (catechol-O-methyltransferase)
- DCC (DCC netrin 1 receptor)
- DLL3 (delta like canonical Notch ligand 3)
- DR1 (down-regulator of transcription 1)
- EMX2 (empty spiracles homeobox 2)
- FAS (Fas cell surface death receptor)
- FGF13 (fibroblast growth factor 13)
- FGFR3 (fibroblast growth factor receptor 3)
- GDF1 (growth differentiation factor 1)
- GDF3 (growth differentiation factor 3)
- GDF6 (growth differentiation factor 6)
- HLA-C (major histocompatibility complex, class I, C)
- HLA-DRB1 (major histocompatibility complex, class II, DR beta 1)
- HOXA1 (homeobox A1)
- HOXC8 (homeobox C8)
- KARS1 (lysyl-tRNA synthetase 1)
- KIF21A (kinesin family member 21A)
- MAL (mal, T cell differentiation protein (MAL blood group))
- MARCO (macrophage receptor with collagenous structure)
- MARS1 (methionyl-tRNA synthetase 1)
- MCC (MCC regulator of Wnt signaling pathway)
- MEOX1 (mesenchyme homeobox 1)
- MSC (musculin)
- MSN (moesin)
- MYO18B (myosin XVIIIB)
- NAPB (NSF attachment protein beta)
- NOG (noggin)
- NSF (N-ethylmaleimide sensitive factor, vesicle fusing ATPase)
- NUMB (NUMB endocytic adaptor protein)
- PAM (peptidylglycine alpha-amidating monooxygenase)
- PAPOLA (poly(A) polymerase alpha)
- PAX1 (paired box 1)
- PDGFB (platelet derived growth factor subunit B)
- POLR1D (RNA polymerase I and III subunit D)
- POMC (proopiomelanocortin)
- PPARA (peroxisome proliferator activated receptor alpha)
- PRKN (parkin RBR E3 ubiquitin protein ligase)
- RAD51 (RAD51 recombinase)
- RAN (RAN, member RAS oncogene family)
- REN (renin)
- RIPPLY2 (ripply transcriptional repressor 2)
- RNF34 (ring finger protein 34)
- RPS26 (ribosomal protein S26)
- SALL4 (spalt like transcription factor 4)
- SCD (stearoyl-CoA desaturase)
- TBX6 (T-box transcription factor 6)
- TGFB1 (transforming growth factor beta 1)
- TRH (thyrotropin releasing hormone)
- TUBB3 (tubulin beta 3 class III)
- UST (uronyl 2-sulfotransferase)
- XG (Xg glycoprotein (Xg blood group))
